Set: protein kinase B signaling
Species: Homo sapiens
Database: Harmonizome dataset GO Biological Process Annotations 2023
Description: A series of reactions, mediated by the intracellular serine/threonine kinase protein kinase B (also called AKT), which occurs as a result of a single trigger reaction or compound. (Gene Ontology, GO_0043491)
Link: http://amigo.geneontology.org/amigo/term/GO_0043491
Set type: biological process
Association: gene-biological process associations from curated gene annotations
Measurement: association by literature curation

Genes (25):
- CCL5 (C-C motif chemokine ligand 5)
- CCL2 (C-C motif chemokine ligand 2)
- MKRN2 (makorin ring finger protein 2)
- KDR (kinase insert domain receptor)
- TNF (tumor necrosis factor)
- IL1B (interleukin 1 beta)
- EPHA2 (EPH receptor A2)
- TSC2 (TSC complex subunit 2)
- AKT1 (AKT serine/threonine kinase 1)
- PIK3R3 (phosphoinositide-3-kinase regulatory subunit 3)
- PTEN (phosphatase and tensin homolog)
- TYRO3 (TYRO3 protein tyrosine kinase)
- IGF1 (insulin like growth factor 1)
- CCL3 (C-C motif chemokine ligand 3)
- PAX2 (paired box 2)
- BTBD10 (BTB domain containing 10)
- GAS6 (growth arrest specific 6)
- NKX3-1 (NK3 homeobox 1)
- TGFB1 (transforming growth factor beta 1)
- ADTRP (androgen dependent TFPI regulating protein)
- THEM4 (thioesterase superfamily member 4)
- MT3 (metallothionein 3)
- SETX (senataxin)
- PLK3 (polo like kinase 3)
- ZFP36L1 (ZFP36 like 1 zinc finger CCCH-type)
